# PMC12103066-FEBS-292-2688-s001.pdf-38-ZFP90_ZFP90

Organism: Homo sapiens
Source: Harmonizome dataset Rummagene Transcription Factor Associations 2026
Set type: transcription factor
Association: gene-transcription factor associations from automated text-mining of biomedical literature
Measurement: association by text-mining

Genes (31):
CCDC91, UBE2R2, MEGF8, INSYN2B, INPP5F, ADGRV1, ARL4A, EEA1, MCM8, SNX18, NPTN, MED28, VPS50, ZGRF1, GDAP1, NUDT21, NOP14, PRDX5, CEP120, RNF121, TK1, LAP3, RCOR1, IL7R, ATG101,
COL1A1, GPT2, ODR4, GFOD2, FAM168A, ZNF672

Study: PMC12103066
